Organism: Homo sapiens
Source: Enrichr library Reactome Pathways 2024
Set type: genes taking part in a curated pathway
Resource: https://reactome.org/download-data

Genes (9):
- KCNMA1 (potassium calcium-activated channel subfamily M alpha 1)
- KCNMB1 (potassium calcium-activated channel subfamily M regulatory beta subunit 1)
- KCNMB2 (potassium calcium-activated channel subfamily M regulatory beta subunit 2)
- KCNMB3 (potassium calcium-activated channel subfamily M regulatory beta subunit 3)
- KCNMB4 (potassium calcium-activated channel subfamily M regulatory beta subunit 4)
- KCNN1 (potassium calcium-activated channel subfamily N member 1)
- KCNN2 (potassium calcium-activated channel subfamily N member 2)
- KCNN3 (potassium calcium-activated channel subfamily N member 3)
- KCNN4 (potassium calcium-activated channel subfamily N member 4)

Set: Ca2+ Activated K+ Channels
